Organism: Rattus norvegicus
Source: Alliance of Genome Resources disease annotations
Evidence codes: IDA direct assay; IEA electronic annotation

Associated genes (3):
- Il4 (interleukin 4): implicated, IDA PMID:24589604
- Ptx3 (pentraxin 3): marker via orthology, IEA based on PTX3 (Hsa)
- Crp (C-reactive protein): marker via orthology, IEA based on CRP (Hsa)

Further genes annotated to more specific terms (6):
- Cftr (CF transmembrane conductance regulator)
- Casp3 (caspase 3)
- Casp6 (caspase 6)
- Casp9 (caspase 9)
- Casp7 (caspase 7)
- Il1a (interleukin 1 alpha)

Disease: pelvic inflammatory disease
A female reproductive system disease that is characterized by an infection of the female reproductive organs.
Identifier: DOID:1003
Synonyms: adnexitis; inflammatory pelvic diseases; PID
Parent terms: is a bacterial infectious disease; is a Pelvic Infection; is a Adnexal Diseases
Child terms with annotated genes: endometritis (5); salpingitis (1)
